# Metaphyseal Acroscyphodysplasia

Organism: Rattus norvegicus
Source: Rat Genome Database disease ontology annotations
Evidence codes: ISO sequence orthology

Genes annotated directly (1):
- Pde4d (phosphodiesterase 4D): ISO from ClinVar PMID:24203977

Identifier: DOID:9002333
Synonyms: cupped metaphyses and cone-shaped epiphyses of knees with brachydactyly; wedge-shaped epiphyses of knees
Parent terms: is a hereditary multiple exostoses; is a Congenital Hand Deformities
